# autoimmune disease of gastrointestinal tract

Organism: Homo sapiens
Source: Harmonizome dataset GWASdb SNP-Disease Associations
Set type: disease
Association: gene-disease associations by manual GWAS curation
Measurement: genetic association by data aggregation from genome-wide association and other genetic association studies

A hypersensitivity reaction type II disease that is the abnormal functioning of the immune system that causes your immune system to produce antibodies or T cells against cells and/or tissues in the gastrointestinal tract. (Human Disease Ontology, DOID_0060031)

Genes (208):
HLA-DQA1, LPP, BLTP1, SH2B3, ATXN2, PTPRK, ZMIZ1, PUS10, ETS1, TAGAP, TRAF1, REL, PTPN2, MMEL1, ANKRD55, IL2RA, CCR6, CD247, TNPO3, YDJC, BACH2, STAT4, SPRED2, IRF4, ICOSLG,
CD40, UBASH3A, ICOS, PLEK, ARHGAP31, CTLA4, KIF5A, UBE2L3, ELMO1, INAVA, TMEM187, MACIR, FAM107A, ZFP36L1, NFIA, FRMD4B, GLB1, DDX6, PPP1R12B, MYNN, PLEKHA1, IFI16, WNT3, TPTE, CD28,
PFKFB3, TG, ALPK2, RUNX3, MTTP, KLK2, PPP2R3C, HYDIN, STK32B, TGFBR3, SPECC1, CNTN4, PRKCZ, NTM, LINC00466, IL18RAP, NUP98, SORCS1, GFRA1, LOC284395, RBFOX3, PTCHD4, ABTB2, SLC6A13, MTCH1,
ITPK1, RYR3, POU2F1, MLLT3, LINGO2, FOXD3, RGS1, MAML3, ARHGAP44, BCRP2, LTF, TSPAN18, WWOX, TIPRL, FERMT1, BTN3A2, CCDC91, DPP10, IKBKE, DNAH8, PGM1, ATP6V1E1, MOB3B, BCL2, THEMIS,
KIFAP3, KCNK10, PCDH11Y, SNED1, UNC5C, ADGRL2, MACROD2, VPS13A, BORCS5, AGPAT2, POLN, LCT, SMARCA2, OPHN1, MYO5A, ALG9, VAV3, ZNF496, PPP3CA, SHISAL1, CPM, FFAR4, NCR2, WT1, NELL1,
PDE8A, SHISA9, ERGIC1, ABCC8, FAM24A, MICAL3, LAMA2, WSCD1, DNAH12, HPSE2, KANK4, LIN7A, SLC35D1, VIM, SEMA5A, UROC1, CACNA1A, PKN2, CARD11, NTNG1, L3MBTL4, PPARA, ATXN1, BMPR1B, CBLB,
TGFB2, ADARB2, SLC9A4, DHRS3, UBE2Q2P1, PIEZO2, PKD1L2, PVR, BID, RGS10, BTN2A1, TGM3, GRIK4, PRR5L, KIAA1217, LOC100506274, OR51E2, E2F3, ADI1, SOX2-OT, PDPN, VWC2L, CAPN14, METTL18, CAGE1,
DNAH14, PRUNE2, FAM135B, VSTM4, GALNTL6, DOK6, ADRA1B, TAF7L, TFIP11, DGKG, KIAA0319, NUAK1, SRRD, NRXN3, IGSF23, MAGED1, MIER1, HTR2C, SIL1, SYT1, SLC16A1, MIR99AHG, PRDM10, NRROS, COX20,
ADAD1, PRAM1, USH2A, DCN, RNF213, ATP2B3, ARMC9, PKIB

Link: http://jjwanglab.org/gwasdb/gwasdb2/gwasdb2/go_trait/DOID:0060031
